Disease: Seckel syndrome
Species: Saccharomyces cerevisiae S288C
Database: Alliance of Genome Resources disease annotations
Description: A syndrome characterized by intrauterine growth retardation and postnatal dwarfism with microcephaly and intellectual disability.
Identifier: DOID:0050569
Synonyms: bird-headed dwarfism; Harper's syndrome; microcephalic primordial dwarfism; SCKL; Virchow-Seckel dwarfism
Parent terms: is a autosomal recessive disease; is a syndrome; is a Multiple Abnormalities
Child terms with annotated genes: Seckel syndrome 1 (1); Seckel syndrome 10 (1); Seckel syndrome 8 (1)
Evidence codes: IEA electronic annotation; IMP mutant phenotype; ISS sequence or structural similarity

Associated genes (3):
- DNA2 (bifunctional ATP-dependent DNA helicase/ssDNA endodeoxyribonuclease DNA2): implicated, IMP PMID:32544229; ISS based on DNA2 (Hsa) PMID:32544229
- MEC1 (protein kinase MEC1): implicated via orthology, IEA based on Atr (Mmu) | implicated, ISS based on ATR (Hsa) PMID:33742106
- TRM82 (Trm82p): implicated, IMP PMID:26416026; ISS based on WDR4 (Hsa) PMID:26416026

Further genes annotated to more specific terms (1):
MMS21
